# CCR4-NOT complex binding

Organism: Macaca mulatta
Source: Gene Ontology annotations
Aspect: molecular function
Evidence codes: IBA biological aspect of ancestor; IEA electronic annotation

Binding to a CCR4-NOT complex.

Genes annotated directly (4):
- GARRE1 (granule associated Rac and RHOG effector 1): enables, IBA; IEA
- HELZ (helicase with zinc finger): enables, IEA
- MARF1 (meiosis regulator and mRNA stability factor 1): enables, IBA
- RC3H1 (ring finger and CCCH-type domains 1): enables, IEA

Identifier: GO:1905762
Parent terms: is a protein-containing complex binding
